Set: single-stranded RNA binding (GO:0003727)
Species: Caenorhabditis elegans
Database: WormEnrichr library GO Molecular Function AutoRIF
Set type: genes linked to the term through PubMed papers that mention both

Genes (17):
dcr-1, drh-3, egl-1, gld-1, gld-3, her-1, laf-1, pgp-1, pgp-2, pgp-3, pgp-4, rde-3, rde-4, rrf-1, tra-2, unc-15, vgln-1
